GO term: GDP-mannose transmembrane transporter activity
Species: Mus musculus
Database: Gene Ontology annotations
Description: Enables the transfer of a GDP-mannose from one side of a membrane to the other. GDP-mannose is a substance composed of mannose in glycosidic linkage with guanosine diphosphate.
Identifier: GO:0005458
Parent terms: is a purine nucleotide-sugar transmembrane transporter activity
Aspect: molecular function
Evidence codes: IBA biological aspect of ancestor

Genes annotated directly (1):
- Gprasp3 (G protein-coupled receptor associated sorting protein family member 3): enables, IBA
